Organism: Canis lupus familiaris
Source: Gene Ontology annotations
Aspect: biological process
Evidence codes: IBA biological aspect of ancestor; IEA electronic annotation

Genes annotated directly: involved in, IBA; IEA (5):
- ABT1 (activator of basal transcription 1)
- KRI1 (KRI1 homolog)
- NOP9 (NOP9 nucleolar protein)
- RPP40 (ribonuclease P/MRP subunit p40)
- RRS1 (ribosome biogenesis regulator 1 homolog)

Genes annotated directly: involved in, IBA (11):
FCF1 RPS21 A0A8I3P6U7 LOC119867648 A0A8I3Q8V1 POP1 RRP9 RCL1 LOC100856611 LOC119866623 A0A8I3S4W9

GO term: endonucleolytic cleavage in ITS1 to separate SSU-rRNA from 5.8S rRNA and LSU-rRNA from tricistronic rRNA transcript (SSU-rRNA, 5.8S rRNA, LSU-rRNA)
Endonucleolytic cleavage between the SSU-rRNA and the 5.8S rRNA of an rRNA molecule originally produced as a tricistronic rRNA transcript that contained the Small SubUnit (SSU) rRNA, the 5.8S rRNA, and the Large SubUnit (LSU) rRNA, in that order, from 5' to 3' along the primary transcript.
Identifier: GO:0000447
Parent terms: is a endonucleolytic cleavage of tricistronic rRNA transcript (SSU-rRNA, 5.8S rRNA, LSU-rRNA); part of maturation of SSU-rRNA from tricistronic rRNA transcript (SSU-rRNA, 5.8S rRNA, LSU-rRNA); part of maturation of 5.8S rRNA from tricistronic rRNA transcript (SSU-rRNA, 5.8S rRNA, LSU-rRNA)
